# inositol monophosphate 1-phosphatase activity (GO:0008934)

Organism: Mus musculus
Source: miEAA, GO Annotations indirect mature

microRNAs (2):
mmu-miR-340-5p mmu-miR-9-5p
